decreased cell population growth on maltose carbon source
Schizosaccharomyces pombe, PomBase single-locus phenotype annotations

A vegetative cell population growth phenotype in which cell growth is decreased relative to normal in a medium containing maltose as the carbon source.

Identifier: FYPO:0002924
Synonyms: decreased vegetative cell growth on maltose carbon source; reduced cell growth on maltose carbon source
Parent terms: is a decreased vegetative cell population growth

Genes whose perturbation gives this phenotype (397):
- abo1 (ATPase histone chaperone Abo1): abo1delta (deletion, cell growth assay) PMID:37787768
- ace2: ace2delta (deletion, cell growth assay) PMID:37787768
- acl4: acl4delta (deletion, cell growth assay) PMID:37787768
- ade10: ade10delta (deletion, cell growth assay) PMID:37787768
- ade3: ade3delta (deletion, cell growth assay) PMID:37787768
- ade4 (amidophosphoribosyltransferase Ade4): ade4delta (deletion, cell growth assay) PMID:37787768
- ade7: ade7delta (deletion, cell growth assay) PMID:37787768
- adh1: adh1delta (deletion, cell growth assay) PMID:37787768
- agl1: agl1delta (deletion, cell growth assay) PMID:37787768; agl1delta (deletion, cell growth assay) PMID:24224056
- aim21: aim21delta (deletion, cell growth assay) PMID:37787768
- aim22: aim22delta (deletion, cell growth assay) PMID:37787768
- air1: air1delta (deletion, cell growth assay) PMID:37787768
- alg10: alg10delta (deletion, cell growth assay) PMID:37787768
- alg3: alg3delta (deletion, cell growth assay) PMID:37787768
- alg5 (dolichyl-phosphate beta-glucosyltransferase Alg5): alg5delta (deletion, cell growth assay) PMID:37787768
- alg6: alg6delta (deletion, cell growth assay) PMID:37787768
- alg8: alg8delta (deletion, cell growth assay) PMID:37787768
- alm1: alm1delta (deletion, cell growth assay) PMID:37787768
- alp31: alp31delta (deletion, cell growth assay) PMID:37787768
- amk2 (serine/threonine protein kinase AMPK (beta) regulatory subunit Amk2): amk2delta (deletion, cell growth assay) PMID:37787768
- apl2: apl2delta (deletion, cell growth assay) PMID:37787768
- apl4: apl4delta (deletion, cell growth assay) PMID:37787768
- aps3: aps3delta (deletion, cell growth assay) PMID:37787768
- arb2: arb2delta (deletion, cell growth assay) PMID:37787768
- arg5: arg5delta (deletion, cell growth assay) PMID:37787768
- arg6 (acetylglutamate synthase Arg6): arg6delta (deletion, cell growth assay) PMID:37787768
- arp42: arp42delta (deletion, cell growth assay) PMID:37787768
- arp5: arp5delta (deletion, cell growth assay) PMID:37787768
- arp8: arp8delta (deletion, cell growth assay) PMID:37787768
- asc1: asc1delta (deletion, cell growth assay) PMID:37787768
- ase1: ase1delta (deletion, cell growth assay) PMID:37787768
- asl1: asl1delta (deletion, cell growth assay) PMID:37787768
- atd1: atd1delta (deletion, cell growth assay) PMID:37787768
- atf1: atf1delta (deletion, cell growth assay) PMID:37787768; atf1delta (deletion, cell growth assay) PMID:24224056
- atg24: atg24delta (deletion, cell growth assay) PMID:37787768
- ath1: ath1delta (deletion, cell growth assay) PMID:37787768
- atp10: atp10delta (deletion, cell growth assay) PMID:37787768
- atp11: atp11delta (deletion, cell growth assay) PMID:37787768
- atp17: atp17delta (deletion, cell growth assay) PMID:37787768
- atp2: atp2delta (deletion, cell growth assay) PMID:37787768
- atp25: atp25delta (deletion, cell growth assay) PMID:37787768
- atp4: atp4delta (deletion, cell growth assay) PMID:37787768
- atp7: atp7delta (deletion, cell growth assay) PMID:37787768
- bcs1: bcs1delta (deletion, cell growth assay) PMID:37787768
- blt1: blt1delta (deletion, cell growth assay) PMID:37787768
- bot1: bot1delta (deletion, cell growth assay) PMID:37787768
- bst1 (GPI inositol deacylase): bst1delta (deletion, cell growth assay) PMID:37787768
- bud20: bud20delta (deletion, cell growth assay) PMID:37787768
- caa1: caa1delta (deletion, cell growth assay) PMID:37787768
- cap1: cap1delta (deletion, cell growth assay) PMID:37787768
- cbp3: cbp3delta (deletion, cell growth assay) PMID:37787768
- cbp8: cbp8delta (deletion, cell growth assay) PMID:37787768
- cbs2: cbs2delta (deletion, cell growth assay) PMID:37787768
- ccq1: ccq1delta (deletion, cell growth assay) PMID:37787768
- cdc73 (Cdc73 family RNA polymerase II accessory factor): cdc73delta (deletion, cell growth assay) PMID:37787768
- cgi121: cgi121delta (deletion, cell growth assay) PMID:37787768
- cid12: cid12delta (deletion, cell growth assay) PMID:37787768
- ckb1: ckb1delta (deletion, cell growth assay) PMID:37787768
- cki2: cki2delta (deletion, cell growth assay) PMID:37787768
- ckk2: ckk2delta (deletion, cell growth assay) PMID:37787768
- clp1: clp1delta (deletion, cell growth assay) PMID:37787768
- cmc2 (cytochrome c oxidase biogenesis protein cmc2): cmc1delta (deletion, cell growth assay) PMID:37787768
- cmr2: cmr2delta (deletion, cell growth assay) PMID:37787768
- coa2: coa2delta (deletion, cell growth assay) PMID:37787768
- coa3: coa3delta (deletion, cell growth assay) PMID:37787768
- coa6: coa6delta (deletion, cell growth assay) PMID:37787768
- coq10: coq10delta (deletion, cell growth assay) PMID:37787768
- coq11: coq11delta (deletion, cell growth assay) PMID:37787768
- coq12: coq12delta (deletion, cell growth assay) PMID:37787768
- coq4: coq4delta (deletion, cell growth assay) PMID:37787768
- coq5: coq5delta (deletion, cell growth assay) PMID:37787768
- coq7: coq7delta (deletion, cell growth assay) PMID:37787768
- coq8: coq8delta (deletion, cell growth assay) PMID:37787768
- coq9: coq9delta (deletion, cell growth assay) PMID:37787768
- cox16 (cytochrome c oxidase assembly protein Cox16): cox16delta (deletion, cell growth assay) PMID:37787768
- cox17: cox17delta (deletion, cell growth assay) PMID:37787768
- cox18: cox18delta (deletion, cell growth assay) PMID:37787768
- cox5: cox5delta (deletion, cell growth assay) PMID:37787768
- cpc2: cpc2delta (deletion, cell growth assay) PMID:37787768
- cph1: cph1delta (deletion, cell growth assay) PMID:37787768
- csk1: csk1delta (deletion, cell growth assay) PMID:37787768
- ctr4: ctr4delta (deletion, cell growth assay) PMID:37787768
- ctr6: ctr6delta (deletion, cell growth assay) PMID:37787768
- cuf1: cuf1delta (deletion, cell growth assay) PMID:37787768
- cul4: cul4delta (deletion, cell growth assay) PMID:37787768
- cwf12: cwf12delta (deletion, cell growth assay) PMID:37787768
- cwf14: cwf14delta (deletion, cell growth assay) PMID:37787768
- cwf29: cwf29delta (deletion, cell growth assay) PMID:37787768
- cyc1: cyc1delta (deletion, cell growth assay) PMID:37787768
- cyp4: cyp4delta (deletion, cell growth assay) PMID:37787768
- cys11: cys11delta (deletion, cell growth assay) PMID:37787768
- cys2: cys2delta (deletion, cell growth assay) PMID:37787768
- deg1: deg1delta (deletion, cell growth assay) PMID:37787768
- dep1: dep1delta (deletion, cell growth assay) PMID:37787768
- dhm1: dhm1delta (deletion, cell growth assay) PMID:37787768
- dia4: dia4delta (deletion, cell growth assay) PMID:37787768
- did4: did4delta (deletion, cell growth assay) PMID:37787768
- dnt1: dnt1delta (deletion, cell growth assay) PMID:37787768
- dph3: dph3delta (deletion, cell growth assay) PMID:37787768
- dsc2: dsc2delta (deletion, cell growth assay) PMID:37787768
- dsc3: dsc3delta (deletion, cell growth assay) PMID:37787768
- duf89: duf89delta (deletion, cell growth assay) PMID:37787768
- ecm33: ecm33delta (deletion, cell growth assay) PMID:37787768
- efc25: efc25delta (deletion, cell growth assay) PMID:37787768
- efr3: efr3delta (deletion, cell growth assay) PMID:37787768
- elp2: elp2delta (deletion, cell growth assay) PMID:37787768
- elp3: elp3delta (deletion, cell growth assay) PMID:37787768
- elp4 (elongator complex subunit Elp4): elp4delta (deletion, cell growth assay) PMID:37787768
- eme1: eme1delta (deletion, cell growth assay) PMID:37787768
- emi5: sdh5delta (deletion, cell growth assay) PMID:37787768
- emr1: emr1delta (deletion, cell growth assay) PMID:37787768
- eng1: eng1delta (deletion, cell growth assay) PMID:37787768
- erd2: erd2delta (deletion, cell growth assay) PMID:37787768
- erm1: erm1delta (deletion, cell growth assay) PMID:37787768
- erp2: erp2delta (deletion, cell growth assay) PMID:37787768
- erp5: erp5delta (deletion, cell growth assay) PMID:37787768
- etr1: etr1delta (deletion, cell growth assay) PMID:37787768
- exg1: exg1delta (deletion, cell growth assay) PMID:37787768
- fig4: fig4delta (deletion, cell growth assay) PMID:37787768
- fim1: fim1delta (deletion, cell growth assay) PMID:37787768
- fkh2: fkh2delta (deletion, cell growth assay) PMID:37787768
- flx1: flx1delta (deletion, cell growth assay) PMID:37787768
- for3: for3delta (deletion, cell growth assay) PMID:37787768
- fsf1: fsf1delta (deletion, cell growth assay) PMID:37787768
- gar2: gar2delta (deletion, cell growth assay) PMID:37787768
- gem1: gem1delta (deletion, cell growth assay) PMID:37787768
- ght5: ght5delta (deletion, cell growth assay) PMID:37787768
- ght8: ght8delta (deletion, cell growth assay) PMID:37787768
- gid2 (ubiquitin-protein ligase E3): gid2delta (deletion, cell growth assay) PMID:37787768
- git1 (C2 domain protein Git1): git1delta (deletion, cell growth assay) PMID:37787768
- gmh5: gmh5delta (deletion, cell growth assay) PMID:37787768
- gon7: gon7delta (deletion, cell growth assay) PMID:37787768
- gos1: gos1delta (deletion, cell growth assay) PMID:37787768
- gpd1: gpd1delta (deletion, cell growth assay) PMID:37787768
- grn1 (GTPase Grn1): grn1delta (deletion, cell growth assay) PMID:37787768
- grx5: grx5delta (deletion, cell growth assay) PMID:37787768
- gti1: gti1delta (deletion, cell growth assay) PMID:37787768
- hem14: hem14delta (deletion, cell growth assay) PMID:37787768
- hhp1 (serine/threonine protein kinase (CK1 family) Hhp1): hhp1delta (deletion, cell growth assay) PMID:37787768
- his2: his2delta (deletion, cell growth assay) PMID:37787768
- his3: his3delta (deletion, cell growth assay) PMID:37787768
- his5: his5delta (deletion, cell growth assay) PMID:37787768
- hit1 (HIT zinc finger domain-containing protein): hit1delta (deletion, cell growth assay) PMID:37787768
- hmt2 (sulfide-quinone oxidoreductase): hmt2delta (deletion, cell growth assay) PMID:37787768
- hob3: hob3delta (deletion, cell growth assay) PMID:37787768
- hom6: hom6delta (deletion, cell growth assay) PMID:37787768
- hrr1: hrr1delta (deletion, cell growth assay) PMID:37787768
- hus5: hus5delta (deletion, cell growth assay) PMID:37787768
- hut1: hut1delta (deletion, cell growth assay) PMID:37787768
- ies6: ies6delta (deletion, cell growth assay) PMID:37787768
- ilv1: ilv1delta (deletion, cell growth assay) PMID:37787768
- ilv5: ilv5delta (deletion, cell growth assay) PMID:37787768
- imp2: imp2delta (deletion, cell growth assay) PMID:37787768
- int6: int6delta (deletion, cell growth assay) PMID:37787768
- irc6 (recombination protein Irc6): irc6delta (deletion, cell growth assay) PMID:37787768
- isu1: isu1delta (deletion, cell growth assay) PMID:37787768
- ker1: ker1delta (deletion, cell growth assay) PMID:37787768
- kgd1: kgd1delta (deletion, cell growth assay) PMID:37787768
- kgd2 (dihydrolipoyllysine-residue succinyltransferase): kgd2delta (deletion, cell growth assay) PMID:37787768
- kin1: kin1delta (deletion, cell growth assay) PMID:37787768
- kti12: kti12delta (deletion, cell growth assay) PMID:37787768
- lat1: lat1delta (deletion, cell growth assay) PMID:37787768
- leu3: leu3delta (deletion, cell growth assay) PMID:37787768
- liz1: liz1delta (deletion, cell growth assay) PMID:37787768
- lon1: lon1delta (deletion, cell growth assay) PMID:37787768
- loz1: loz1delta (deletion, cell growth assay) PMID:37787768
- ltv1 (ribosome biogenesis protein Ltv1): ltv1delta (deletion, cell growth assay) PMID:37787768
- lys1: lys1delta (deletion, cell growth assay) PMID:37787768
- lys12: lys12delta (deletion, cell growth assay) PMID:37787768
- lys2: lys2delta (deletion, cell growth assay) PMID:37787768
- maa1: maa1delta (deletion, cell growth assay) PMID:37787768
- mak3: mak3delta (deletion, cell growth assay) PMID:37787768
- mas5: mas5delta (deletion, cell growth assay) PMID:37787768
- mbx1: mbx1delta (deletion, cell growth assay) PMID:37787768
- mcs4: mcs4delta (deletion, cell growth assay) PMID:37787768
- mde4: mde4delta (deletion, cell growth assay) PMID:37787768
- med13: med13delta (deletion, cell growth assay) PMID:37787768
- med18: med18delta (deletion, cell growth assay) PMID:37787768
- med20: med20delta (deletion, cell growth assay) PMID:37787768
- med6: med6delta (deletion, cell growth assay) PMID:37787768
- met1: met1delta (deletion, cell growth assay) PMID:37787768
- met10: met10delta (deletion, cell growth assay) PMID:37787768
- met3: met3delta (deletion, cell growth assay) PMID:37787768
- met6: met6delta (deletion, cell growth assay) PMID:37787768
- meu22: meu22delta (deletion, cell growth assay) PMID:37787768
- mgr2: mgr2delta (deletion, cell growth assay) PMID:37787768
- mid1: mid1delta (deletion, cell growth assay) PMID:37787768
- mid2: mid2delta (deletion, cell growth assay) PMID:37787768
- mkh1: mkh1delta (deletion, cell growth assay) PMID:37787768
- mme1: mme1delta (deletion, cell growth assay) PMID:37787768
- mmp1: mmp1delta (deletion, cell growth assay) PMID:37787768
- mmp2: mmp2delta (deletion, cell growth assay) PMID:37787768
- mpa1: mpa1delta (deletion, cell growth assay) PMID:37787768
- mpc2: mpc2delta (deletion, cell growth assay) PMID:37787768
- mpr1: mpr1delta (deletion, cell growth assay) PMID:37787768
- mre11: mre11delta (deletion, cell growth assay) PMID:37787768
- mrf1: mrf1delta (deletion, cell growth assay) PMID:37787768
- mrpl1: mrpl1delta (deletion, cell growth assay) PMID:37787768
- mrpl39: mrpl39delta (deletion, cell growth assay) PMID:37787768
- mrpl50: mrpl50delta (deletion, cell growth assay) PMID:37787768
- mrs2: mrs2delta (deletion, cell growth assay) PMID:37787768
- mss1: mss1delta (deletion, cell growth assay) PMID:37787768
- mss116: mss116delta (deletion, cell growth assay) PMID:37787768
- mtg1: mtg1delta (deletion, cell growth assay) PMID:37787768
- mtq2: mtq2delta (deletion, cell growth assay) PMID:37787768
- mug178: mug178delta (deletion, cell growth assay) PMID:37787768
- myo1: myo1delta (deletion, cell growth assay) PMID:37787768
- myp2: myp2delta (deletion, cell growth assay) PMID:37787768
- naa20 (NatB N-acetyltransferase complex catalytic subunit Naa20): naa20delta (deletion, cell growth assay) PMID:37787768
- nbs1: nbs1delta (deletion, cell growth assay) PMID:37787768
- nce103: nce103delta (deletion, cell growth assay) PMID:37787768
- new20: new20delta (deletion, cell growth assay) PMID:37787768
- ngg1: ngg1delta (deletion, cell growth assay) PMID:37787768
- nif1: nif1delta (deletion, cell growth assay) PMID:37787768
- nmt1: nmt1delta (deletion, cell growth assay) PMID:37787768
- nop16: nop16delta (deletion, cell growth assay) PMID:37787768
- npp106: npp106delta (deletion, cell growth assay) PMID:37787768
- nup37: nup37delta (deletion, cell growth assay) PMID:37787768
- ogm4: ogm4delta (deletion, cell growth assay) PMID:37787768
- pabp: pabpdelta (deletion, cell growth assay) PMID:37787768
- paf1: paf1delta (deletion, cell growth assay) PMID:37787768
- pcc1: pcc1delta (deletion, cell growth assay) PMID:37787768
- pck2: pck2delta (deletion, cell growth assay) PMID:37787768
- pcr1: pcr1delta (deletion, cell growth assay) PMID:24224056
- pdc2: pdc2delta (deletion, cell growth assay) PMID:37787768
- pdk1: pdk1delta (deletion, cell growth assay) PMID:37787768
- pdt1: pdt1delta (deletion, cell growth assay) PMID:37787768
- pef1: pef1delta (deletion, cell growth assay) PMID:37787768
- pek1: pek1delta (deletion, cell growth assay) PMID:37787768
- pep3: pep3delta (deletion, cell growth assay) PMID:37787768
- pet117: pet117delta (deletion, cell growth assay) PMID:37787768
- pfd4 (prefoldin subunit 4): pfd4delta (deletion, cell growth assay) PMID:37787768
- pgl1: pgl1delta (deletion, cell growth assay) PMID:37787768
- php3: php3delta (deletion, cell growth assay) PMID:37787768
- pit1: pit1delta (deletion, cell growth assay) PMID:37787768
- plb1: plb1delta (deletion, cell growth assay) PMID:37787768
- pmk1: pmk1delta (deletion, cell growth assay) PMID:37787768
- pmt3: pmt3delta (deletion, cell growth assay) PMID:37787768
- pnk1: pnk1delta (deletion, cell growth assay) PMID:37787768
- pof12: pof12delta (deletion, cell growth assay) PMID:37787768
- pof3: pof3delta (deletion, cell growth assay) PMID:37787768
- pom1: pom1delta (deletion, cell growth assay) PMID:37787768
- ppk6: ppk6delta (deletion, cell growth assay) PMID:37787768
- ppr10: ppr10delta (deletion, cell growth assay) PMID:37787768
- ppr2: ppr2delta (deletion, cell growth assay) PMID:37787768
- ppr3: ppr3delta (deletion, cell growth assay) PMID:37787768
- ppr7: ppr7delta (deletion, cell growth assay) PMID:37787768
- ppr8 (PPR repeat-containing protein Ppr8): ppr8delta (deletion, cell growth assay) PMID:37787768
- pre6: pre6delta (deletion, cell growth assay) PMID:37787768
- pre9: pre9delta (deletion, cell growth assay) PMID:37787768
- prf1: prf1delta (deletion, cell growth assay) PMID:37787768
- pro1: pro1delta (deletion, cell growth assay) PMID:37787768
- psg2: psg2delta (deletion, cell growth assay) PMID:37787768
- ptc1: ptc1delta (deletion, cell growth assay) PMID:37787768
- ptc4: ptc4delta (deletion, cell growth assay) PMID:37787768
- ptp4: ptp4delta (deletion, cell growth assay) PMID:37787768
- pub1: pub1delta (deletion, cell growth assay) PMID:37787768
- puf4: puf4delta (deletion, cell growth assay) PMID:37787768
- pus7 (pseudouridine synthase): pus7delta (deletion, cell growth assay) PMID:37787768
- qcr2: qcr2delta (deletion, cell growth assay) PMID:37787768
- qcr8: qcr8delta (deletion, cell growth assay) PMID:37787768
- qcr9: qcr9delta (deletion, cell growth assay) PMID:37787768
- rad24: rad24delta (deletion, cell growth assay) PMID:37787768
- rad51: rad51delta (deletion, cell growth assay) PMID:37787768
- rad55: rad55delta (deletion, cell growth assay) PMID:37787768
- rad57: rad57delta (deletion, cell growth assay) PMID:37787768
- raf1 (CLRC ubiquitin ligase complex WD repeat subunit Raf1/Dos1): raf1delta (deletion, cell growth assay) PMID:37787768
- rdl2: rdl2delta (deletion, cell growth assay) PMID:37787768
- rep2: rep2delta (deletion, cell growth assay) PMID:37787768
- res2: res2delta (deletion, cell growth assay) PMID:37787768
- rex1: rex1delta (deletion, cell growth assay) PMID:37787768
- rga7: rga7delta (deletion, cell growth assay) PMID:37787768
- rho2: rho2delta (deletion, cell growth assay) PMID:37787768
- rhp14: rhp14delta (deletion, cell growth assay) PMID:37787768
- rhp23 (UV excision repair protein rhp23): rhp23delta (deletion, cell growth assay) PMID:37787768
- rik1: rik1delta (deletion, cell growth assay) PMID:37787768
- rlc1: rlc1delta (deletion, cell growth assay) PMID:37787768
- rnc1: rnc1delta (deletion, cell growth assay) PMID:37787768
- rok1: rok1delta (deletion, cell growth assay) PMID:37787768
- rpa12: rpa12delta (deletion, cell growth assay) PMID:37787768
- rpl1602: rpl1602delta (deletion, cell growth assay) PMID:37787768
- rpl1801: rpl1801delta (deletion, cell growth assay) PMID:37787768
- rpl2001: rpl2001delta (deletion, cell growth assay) PMID:37787768
- rpl3703: rpl3703delta (deletion, cell growth assay) PMID:37787768
- rpl39: rpl39delta (deletion, cell growth assay) PMID:37787768
- rpl501: rpl501delta (deletion, cell growth assay) PMID:37787768
- rpm2: rpm2delta (deletion, cell growth assay) PMID:37787768
- rpp101: rpp101delta (deletion, cell growth assay) PMID:37787768
- rps002 (40S ribosomal protein S0B): rps002delta (deletion, cell growth assay) PMID:37787768
- rps1101: rps1101delta (deletion, cell growth assay) PMID:37787768
- rps1502: rps1502delta (deletion, cell growth assay) PMID:37787768
- rps2801: rps2801delta (deletion, cell growth assay) PMID:37787768
- rps3001: rps3001delta (deletion, cell growth assay) PMID:37787768
- rsa1: rsa1delta (deletion, cell growth assay) PMID:37787768
- rsa3: rsa3delta (deletion, cell growth assay) PMID:37787768
- rxt2: rxt2delta (deletion, cell growth assay) PMID:37787768
- ryh1: ryh1delta (deletion, cell growth assay) PMID:37787768
- sal3: sal3delta (deletion, cell growth assay) PMID:37787768
- scd2: scd2delta (deletion, cell growth assay) PMID:37787768
- sds23: sds23delta (deletion, cell growth assay) PMID:37787768
- sec65: sec65delta (deletion, cell growth assay) PMID:37787768
- sec67: sec67delta (deletion, cell growth assay) PMID:37787768
- sep1: sep1delta (deletion, cell growth assay) PMID:37787768
- set11: set11delta (deletion, cell growth assay) PMID:37787768
- sey1: sey1delta (deletion, cell growth assay) PMID:37787768
- sft1: sft1delta (deletion, cell growth assay) PMID:37787768
- sft2: sft2delta (deletion, cell growth assay) PMID:37787768
- sgf11: sgf11delta (deletion, cell growth assay) PMID:37787768
- sgf73: sgf73delta (deletion, cell growth assay) PMID:37787768
- shd1: shd1delta (deletion, cell growth assay) PMID:37787768
- sin1: sin1delta (deletion, cell growth assay) PMID:37787768
- sip1: sip1delta (deletion, cell growth assay) PMID:37787768
- sir1: sir1delta (deletion, cell growth assay) PMID:37787768
- slc1: slc1delta (deletion, cell growth assay) PMID:37787768
- sls1: sls1delta (deletion, cell growth assay) PMID:37787768
- snf5: snf5delta (deletion, cell growth assay) PMID:37787768
- sno1 (glutamine aminotransferase subunit): sno1delta (deletion, cell growth assay) PMID:37787768
- snz1: snz1delta (deletion, cell growth assay) PMID:37787768
- sod2 (manganese superoxide dismutase): sod2delta (deletion, cell growth assay) PMID:37787768
- spc1: spc1delta (deletion, cell growth assay) PMID:37787768
- spc2: spc2delta (deletion, cell growth assay) PMID:37787768
- spe1: spe1delta (deletion, cell growth assay) PMID:37787768
- spe2: spe2delta (deletion, cell growth assay) PMID:37787768
- spf1: spf1delta (deletion, cell growth assay) PMID:37787768
- spn3: spn3delta (deletion, cell growth assay) PMID:37787768
- spn4: spn4delta (deletion, cell growth assay) PMID:37787768
- SPOM_SPAC1039.08: soa1delta (deletion, cell growth assay) PMID:37787768
- SPOM_SPAC186.07C (hydroxyacid dehydrogenase): SPAC186.07cdelta (deletion, cell growth assay) PMID:37787768
- SPOM_SPAC222.17: SPAC222.17delta (deletion, cell growth assay) PMID:37787768
- SPOM_SPAC27E2.03C: ola1delta (deletion, cell growth assay) PMID:37787768
- SPOM_SPAC56E4.03 (aromatic aminotransferase): SPAC56E4.03delta (deletion, cell growth assay) PMID:37787768
- SPOM_SPAC607.02C: SPAC607.02cdelta (deletion, cell growth assay) PMID:37787768
- SPOM_SPAC8E11.05C: laa2delta (deletion, cell growth assay) PMID:37787768
- SPOM_SPAC8F11.08C: SPAC8F11.08cdelta (deletion, cell growth assay) PMID:37787768
- SPOM_SPAC9.02C: SPAC9.02cdelta (deletion, cell growth assay) PMID:37787768
- SPOM_SPAP27G11.14C: SPAP27G11.14cdelta (deletion, cell growth assay) PMID:37787768
- SPOM_SPAP8A3.07C: aro3delta (deletion, cell growth assay) PMID:37787768
- SPOM_SPBC16H5.08C: SPBC16H5.08cdelta (deletion, cell growth assay) PMID:37787768
- SPOM_SPBC1703.13C: mir1delta (deletion, cell growth assay) PMID:37787768
- SPOM_SPBC17A3.06: SPBC17A3.06delta (deletion, cell growth assay) PMID:37787768
- SPOM_SPBC18E5.08 (N-acetyltransferase): SPBC18E5.08delta (deletion, cell growth assay) PMID:37787768
- SPOM_SPBC18E5.09C: SPBC18E5.09cdelta (deletion, cell growth assay) PMID:37787768
- SPOM_SPBC21B10.15 (uncharacterized protein): SPBC21B10.15delta (deletion, cell growth assay) PMID:37787768
- SPOM_SPBC23G7.13C: SPBC23G7.13cdelta (deletion, cell growth assay) PMID:37787768
- SPOM_SPBC36.11: SPBC36.11delta (deletion, cell growth assay) PMID:37787768
- SPOM_SPBC56F2.05C: SPBC56F2.05cdelta (deletion, cell growth assay) PMID:37787768
- SPOM_SPCC1259.16: SPCC1259.16delta (deletion, cell growth assay) PMID:37787768
- SPOM_SPCC757.13: SPCC757.13delta (deletion, cell growth assay) PMID:37787768
- SPOM_SPCC825.01: SPCC825.01delta (deletion, cell growth assay) PMID:37787768
- srm1: srm1delta (deletion, cell growth assay) PMID:37787768
- sro7: sro7delta (deletion, cell growth assay) PMID:37787768
- ssn6: ssn6delta (deletion, cell growth assay) PMID:37787768
- ssp2: ssp2delta (deletion, cell growth assay) PMID:37787768
- ssr4: ssr4delta (deletion, cell growth assay) PMID:37787768
- sti1: sti1delta (deletion, cell growth assay) PMID:37787768
- svf1: svf1delta (deletion, cell growth assay) PMID:37787768
- swd1: swd1delta (deletion, cell growth assay) PMID:37787768
- swd3: swd3delta (deletion, cell growth assay) PMID:37787768
- syt22: syt22delta (deletion, cell growth assay) PMID:37787768
- tah18: tah18delta (deletion, cell growth assay) PMID:37787768
- tam6: dmo2delta (deletion, cell growth assay) PMID:37787768
- tdh1 (glyceraldehyde-3-phosphate dehydrogenase Tdh1): tdh1delta (deletion, cell growth assay) PMID:37787768
- tea1: tea1delta (deletion, cell growth assay) PMID:37787768
- tfs1: tfs1delta (deletion, cell growth assay) PMID:37787768
- thi1: thi1delta (deletion, cell growth assay) PMID:37787768
- thi201: thi201delta (deletion, cell growth assay) PMID:37787768
- tip1: tip1delta (deletion, cell growth assay) PMID:37787768
- tlg2: tlg2delta (deletion, cell growth assay) PMID:37787768
- tma23: tma23delta (deletion, cell growth assay) PMID:37787768
- toe1: toe1delta (deletion, cell growth assay) PMID:37787768
- tor1: tor1delta (deletion, cell growth assay) PMID:37787768
- tpp1: tpp1delta (deletion, cell growth assay) PMID:37787768
- trm5: trm5delta (deletion, cell growth assay) PMID:37787768
- trm61: trm61delta (deletion, cell growth assay) PMID:37787768
- tsr401 (20S rRNA accumulation protein 4): tsr401delta (deletion, cell growth assay) PMID:37787768
- tup12: tup12delta (deletion, cell growth assay) PMID:37787768
- uba42 (thiosulfate sulfurtransferase): uba42delta (deletion, cell growth assay) PMID:37787768
- ubc6: ubc6delta (deletion, cell growth assay) PMID:37787768
- ubp8 (SAGA complex ubiquitin Ubp8): ubp8delta (deletion, cell growth assay) PMID:37787768
- ubr1 (N-end-recognizing protein, UBR ubiquitin-protein ligase E3 Ubr1): ubr1delta (deletion, cell growth assay) PMID:37787768
- ubx2: ubx2delta (deletion, cell growth assay) PMID:37787768
- uge1: uge1delta (deletion, cell growth assay) PMID:37787768
- ura1: ura1delta (deletion, cell growth assay) PMID:37787768
- ura5: ura5delta (deletion, cell growth assay) PMID:37787768
- uri1: uri1delta (deletion, cell growth assay) PMID:37787768
- vps17: vps17delta (deletion, cell growth assay) PMID:37787768
- vps41: vps41delta (deletion, cell growth assay) PMID:37787768
- vps66: vps66delta (deletion, cell growth assay) PMID:37787768
- vps71: vps71delta (deletion, cell growth assay) PMID:37787768
- wbp4: wbp4delta (deletion, cell growth assay) PMID:37787768
- wis1 (mitogen-activated protein kinase kinase Wis1): wis1delta (deletion, cell growth assay) PMID:37787768
- wis2: wis2delta (deletion, cell growth assay) PMID:37787768
- wsp1: wsp1delta (deletion, cell growth assay) PMID:37787768
- ymc1: ymc1delta (deletion, cell growth assay) PMID:37787768
- yox1: yox1delta (deletion, cell growth assay) PMID:37787768
- yta12: yta12delta (deletion, cell growth assay) PMID:37787768
- zip1: zip1delta (deletion, cell growth assay) PMID:37787768
